Organism: Homo sapiens
Source: miEAA, miRTarBase mature

microRNAs (17):
- hsa-miR-130b-5p
- hsa-miR-1470
- hsa-miR-26b-5p
- hsa-miR-3183
- hsa-miR-335-5p
- hsa-miR-4287
- hsa-miR-4469
- hsa-miR-4667-3p
- hsa-miR-4685-3p
- hsa-miR-4723-3p
- hsa-miR-4753-3p
- hsa-miR-5193
- hsa-miR-6769b-3p
- hsa-miR-6867-3p
- hsa-miR-7111-3p
- hsa-miR-7113-3p
- hsa-miR-944

microRNA set: KRT32
